Transcription factor: SKI (SKI proto-oncogene)
Species: Homo sapiens
Database: ChEA3, GTEx co-expression library
Content: the 300 genes whose expression follows the factor's most closely across GTEx samples

Co-expressed genes (300):
COL13A1, DAB2IP, TRIM3, MTCL2, SLC26A10P, MICAL2, LINC01772, KIAA1614, SFXN3, EN2, RBFOX2, MTCL1, BARHL2, RUNX1T1, PKD1, CACNA1A, PRR35, LINC00304, SHF, WSCD2, CNPY1, ZIC5, MAB21L1, ZNF521, ARVCF,
UNCX, ZIC2, ZIC4, GRM4, TLX3, KCNK9, CBLN1, CROCCP3, LRCH1, SKOR1, MIR124-1HG, GABRA6, BARHL1, ZIC3, ALS2, NEUROD1, ANKRD6, CBLN3, SLC35F4, CCDC175, PPFIA4, MMP24, TLE2, MAP3K12, PCDHB18P,
CAMKK2, TMEM145, TIAM1, FAT2, ZIC1, PRRT2, MDGA1, AKAIN1, CRTAM, STARD4-AS1, KCNC1, NRXN3, TMC2, XKR7, ETV1, ZNF702P, TSPAN9, TRIM67, CERS5, LINC02054, PLCB4, STRC, SLC24A5, GABRD, NPTX1,
RBFOX3, SRRM4, SYT2, MCF2L, ZP2, FGF3, SRRM3, NXPH3, TFAP2E, ZNF337, TMEM178A, GRIN2C, VSX1, VAX2, PTCHD1, TMEM266, MYT1, LINC02010, CDR2L, CHN2, PAX6, ZNF781, ZNF34, RGS11, GARNL3,
MICAL3, CLK4, NPR2, SHISA8, CKMT1B, KMT2A, RUSC1, NREP, SLC8A2, RELN, HECTD4, SYNE1, OTX2, ERC1, ENO2, AJM1, WAC, ACAP3, NEUROD2, CCNP, ANKS6, RNF112, GACAT2, CADPS2, ADAM11,
SRGAP2C, TRANK1, FGF17, TNFRSF25, UBAP1L, GRM1, PAXIP1, NRIP2, FSTL5, ZFYVE28, ZNF532, ZNF286B, MXD4, L1CAM, RASGEF1C, KCNAB3, ADAM20P1, TLL1, SLC6A7, ARHGEF10L, PLK5, C20orf204, PCDHGC4, SRGAP2B, PCDHA8,
CAMK4, NRXN2, BRICD5, LCN8, TMEM132E, GLCE, ADAM22, ZNF382, KLHL3, COL27A1, MORN1, ZBTB18, STXBP5L, SCN2A, GRIK2, PLEKHD1, SLC22A31, NYNRIN, MEGF11, GALNT9, ZFPM2, PLD5, PRKCZ-AS1, KCTD2, TENM1,
CDH22, KCND2, CCDC177, SPIN3, CARMIL3, DIRAS2, LUC7L3, TNRC6C, PRCD, CLVS2, ZNF461, NFIX, KIAA0087, KDM4C, IGSF9B, NPIPA2, ATP8B2, ZNF549, RTL5, SEPTIN7P2, DISP2, CA10, ABLIM1, ADAMTS18, OR1F1,
KCNJ3, FAM131C, PHF2, DHDDS, PCDHA2, PHEX-AS1, PLEKHG5, TRMT9B, ARHGEF33, ZNF519, MINDY2, GPR137C, TMEM151B, PKIB, STXBP1, MECP2, VWC2, AMER3, CALN1, PDE6C, NPFFR1, TRIM9, LINC02145, PDE1A, ZNF528,
KCNA1, SCRT2, DIXDC1, FGFR1, ARHGEF25, ZNF493, TUBB4A, SPTAN1, ACP7, PCDHB14, SYT4, NFIA, PCLO, USP45, STRCP1, PPEF2, RUFY2, PCBP4, TAS2R4, RAB37, NPIPA1, ANK3, CPLX4, SPTBN4, RIT2,
CHRD, MAPK8IP3, CACNG2, FZD7, GNG13, PAK5, POU6F1, ELAVL3, CADM3, ZNF30, IGLON5, PIP5K1C, PCBP3, CROCC, PCDHA5, GPR83, JMJD1C, ZNF767P, C14orf132, EZH1, NISCH, PTPRR, NCR3LG1, C20orf203, MADD,
ABCG4, ZNF704, PCDHGA5, C2CD5, CCN6, NAB2, CELSR3, HDX, PLCG1, KLC2, CNTN6, IGSF21, PER3, SYNGR1, ZNF157, POLR3F, SLC26A5, PISD, PPIP5K1, LRRC74BNL, PTH2, SH3GL2, CHD7, RIMS1, PGBD1
